# PMC5485630-ijbsv13p0748s2.xls-Supplementary Table 2-2-Supplementary Table 2-2 PRKD3 Phospho-Dataset PRKD3

Organism: Homo sapiens
Source: Enrichr library Rummagene kinases
Set type: gene sets mined from supplementary tables of open-access papers
Resource: https://rummagene.com/

Genes (1615):
AAK1 AATF ABCC4 ABCC5 ABCE1 ABCF1 ABCF2 ABCF2-H2BK1 ABI1 ABL1 ABLIM1 ABRAXAS1 ACD ACIN1 ACO2 ACOX2 ACTA2 ACTB ACTL6A ACTR5 ACTR8 ADAM17 ADAMTS18 ADAR ADD1
ADD2 ADSL AFDN AFF2 AFF4 AGAP2 AGFG1 AGTRAP AHCTF1 AHNAK AHNAK2 AIMP1 AKAP1 AKAP12 AKAP13 AKAP17A AKAP17BP AKAP8 AKAP8L AKIRIN1 ALDH18A1 ALDOA ALS2 ALYREF AMOT
AMPD2 ANAPC1 ANGPTL2 ANKLE2 ANKRD17 ANKRD27 ANKS1A ANLN ANXA2 ANXA2P2 AP3B1 AP3D1 AP3S1 APBB1 APC APEH API5 APIP APLP1 APOBR APPL1 ARAF ARAP1 ARFGAP2 ARFGEF1
ARFGEF2 ARFIP1 ARHGAP1 ARHGAP12 ARHGAP15 ARHGAP17 ARHGAP35 ARHGAP45 ARHGAP5 ARHGEF1 ARHGEF11 ARHGEF18 ARHGEF2 ARHGEF5 ARHGEF6 ARHGEF7 ARID1A ARID1B ARID3A ARID3B ARID4B ARL2BP ARMC1 ARMC10 ARPP19
ARRB1 ARRDC1 ASCC2 ASPSCR1 ATE1 ATF2 ATF7 ATF7IP ATG16L2 ATG2B ATG9A ATP13A3 ATP1A1 ATP2A2 ATP2B1 ATPAF1 ATR ATRIP ATRN ATRX ATXN1L ATXN2L AURKB AXIN1 BABAM1
BAD BAG2 BAG3 BAG6 BAZ1A BAZ1B BAZ2A BBX BCCIP BCKDHA BCL11A BCL7A BCL7C BCL9L BCLAF1 BCOR BCR BDP1 BET1 BICC1 BICD2 BIN2 BIRC6 BLOC1S3 BLTP3A
BMI1 BMP2K BMS1 BNIP2 BNIP3L BOD1L1 BOP1 BORCS6 BPTF BRAF BRCA1 BRD3 BRD9 BRF2 BRSK2 BRWD1 BSG BUD13 BUD23 C2CD2L C2CD4C C2CD5 C8orf44-SGK3 CAAP1 CABIN1
CAD CALM2 CALU CAMK2D CAMK2G CAMKK1 CAMSAP1 CAMSAP3 CANX CAP1 CAPG CAPRIN1 CARMIL1 CASP8AP2 CAT CAVIN2 CAVIN4 CBL CBLL1 CBLL2 CBX1 CBX4 CCAR1 CCDC102A CCDC25
CCDC43 CCDC50 CCDC51 CCDC6 CCDC82 CCDC86 CCDC88A CCDC88B CCDC9 CCDC9B CCNB2 CCNK CCNL1 CCNL2 CCNT1 CCNY CCNYL1 CCNYL2 CCNYL3 CCT3 CD151 CD2AP CD2BP2 CDC20 CDC26
CDC37 CDC42BPB CDC42EP1 CDC42EP3 CDC42EP4 CDC73 CDCA5 CDCA7 CDCA7L CDCA8 CDK11A CDK11B CDK12 CDK13 CDK16 CDK17 CDK2 CDK7 CDK9 CDKN2AIP CDV3 CDYL CEBPE CEBPZ CENPC
CENPF CEP112 CEP135 CEP170 CEP170B CEP295 CEP350 CEP43 CEP95 CEP97 CERT1 CETN2 CFTR CGN CHAF1A CHAF1B CHAMP1 CHD4 CHD9 CHERP CHMP2B CHRAC1 CHTF18 CHTOP CIB1
CIRBP CIZ1 CKAP2 CKAP5 CLASP1 CLASP2 CLEC16A CLIP1 CLN3 CLNS1A CLPX CLSPN CMTR1 CNOT1 CNOT12 CNOT2 CNOT3 CNOT4 COIL COL14A1 COL15A1 COL5A2 COL9A1 COMMD3-BMI1 COPB2
COPE CORO7 COX4I1 CPSF2 CPSF6 CRACR2A CREB1 CREB3L3 CRTC1 CRTC2 CRTC3 CSNK1D CSRP1 CSRP3 CSTF3 CTBP1 CTDSPL2 CTNNA1 CTNNB1 CTNNBL1 CTNND1 CTPS1 CTPS2 CTR9 CTTN
CTTNBP2NL CTU2 CUL4A CUX1 CWF19L2 CXCR1 CYP7B1 DAXX DBN1 DBNL DCAF12 DCAF8 DCLK1 DCP1A DCP1B DCTN1 DCTN4 DCUN1D5 DDA1 DDB2 DDI2 DDX1 DDX20 DDX21 DDX24
DDX41 DDX42 DDX5 DDX51 DDX54 DDX55 DEF6 DEK DENND1A DENND3 DENND4A DENND4C DEPDC5 DERL1 DGCR8 DHCR7 DHDH DHX16 DHX57 DHX9 DIDO1 DIP2A DIP2B DIRAS2 DIS3
DKC1 DLG1 DMXL2 DNAJA3 DNAJB6 DNAJC1 DNAJC12 DNAJC2 DNAJC5 DNAJC9 DND1 DNMT1 DNMT3A DNTTIP2 DOCK10 DOCK2 DOCK5 DOCK7 DOCK8 DOK1 DOK3 DOT1L DPF2 DPYSL4 DSN1
DTD1 DUS2 DUT DYNC1H1 DYNC1I2 DYNC1LI1 DYNC1LI2 EBAG9 EBF1 ECE1 EDC3 EDC4 EEF1A1 EEF1A1P5 EEF1A2 EEF1B2 EEF1D EEF2 EEF2K EGLN1 EHBP1 EHBP1L1 EHD1 EHD4 EHMT2
EI24 EIF1AD EIF2A EIF2AK4 EIF2B4 EIF3A EIF3B EIF3C EIF3CL EIF3G EIF3H EIF3J EIF4A1 EIF4A3 EIF4B EIF4EBP1 EIF4EBP2 EIF4ENIF1 EIF4G1 EIF4G3 EIF4H EIF5 EIF5B ELAC2 ELAVL1
ELF1 ELMO1 ELMO2 ELOVL5 EMD EML3 EML4 ENGASE ENSA EPB41 EPB41L2 EPB41L3 EPN1 EPN2 EPPK1 EPRS1 EPS15 EPS15L1 ERC1 ERCC5 ERCC6 ERICH1 ESF1 ESYT2 ETF1
EXOC6 EXOSC1 EXOSC7 EXOSC9 EZH2 F8 FAF1 FAM124A FAM169A FAM177A1 FAM193A FAM199X FAM241A FAM53C FAM76B FAM91A1 FANCD2 FAP FASN FAT1 FAT4 FBXL20 FCHO2 FER FGA
FGD5 FIGNL1 FIP1L1 FKBP15 FKBP4 FKBP5 FLCN FLII FLNA FMNL1 FNBP4 FOXJ3 FOXK2 FOXO1 FOXP1 FRA10AC1 FRMD4A FRY FXR2 FYB1 FYTTD1 G3BP1 GAK GALK2 GAPDH
GAPVD1 GART GATAD2A GATAD2B GBF1 GEMIN5 GFI1 GFPT1 GIGYF2 GIT2 GLCCI1 GLE1 GLI2 GLOD4 GMIP GOLGA2 GOLGA4 GOLGA5 GOLGB1 GPALPP1 GPATCH11 GPATCH8 GPBP1L1 GPI GPN1
GPR50 GPS1 GPSM1 GRB10 GRK2 GRK5 GRP GSTCD GTF2E2 GTF2F1 GTF2I GTF3C1 GTF3C2 GTPBP1 GTSE1 GYS1 H1-10 H1-3 H1-4 H1-5 HACD1 HACD3 HADHB HBS1L HCFC1
HCK HDAC1 HDAC2 HDAC4 HDAC5 HDGF HDGFL2 HDLBP HEATR1 HEATR5B HECTD1 HECW1 HELLS HEXIM2 HHLA1 HIP1R HIRIP3 HIVEP1 HLCS HMGB1 HMGB2 HMGCS1 HMGN5 HMOX1 HNRNPA0
HNRNPA1 HNRNPA1L2 HNRNPA1L3 HNRNPA2B1 HNRNPA3 HNRNPAB HNRNPC HNRNPCL1 HNRNPCL2 HNRNPCL4 HNRNPD HNRNPF HNRNPH1 HNRNPH2 HNRNPH3 HNRNPL HNRNPLL HNRNPM HNRNPU HNRNPUL2 HOMER3 HOMEZ HOXA5 HP1BP3 HRH4
HS1BP3 HS3ST2 HSF1 HSP90AA1 HSP90AA4P HSP90AB1 HSP90AB3P HSP90B1 HSP90B2P HSPA4 HSPB1 HSPD1 HSPH1 HTATSF1 HTT HUWE1 ICE1 IFT74 IGF2R IGSF1 IK IKZF1 IL16 IL2RG ILF3
ILRUN IMPDH2 INA INPP5F INTS13 INTS15 IPO5 IQCB1 IQGAP1 IQGAP3 IRAG1 IRF2BP1 IRF2BP2 IRF2BPL IRS2 IRS4 IWS1 JADE3 JMJD1C JPT1 JUN JUNB JUND KANK1 KANK2
KANSL2 KAT5 KATNA1 KBTBD11 KCNAB1 KCNAB2 KCNH1 KCNMA1 KCTD20 KDM1A KDM2A KDM3B KDM5A KDM5C KDM6A KDR KHDRBS1 KHNYN KHSRP KIAA0319L KIAA0586 KIAA0930 KIAA1143 KIAA1217 KIAA1671
KIDINS220 KIF13B KIF1B KIF3C KIF4A KIF4B KIF5B KIFC1 KLC1 KLC2 KLC4 KLF3 KLHL12 KLRG2 KMT2A KMT2C KPNA3 KRI1 KSR1 KTI12 KTN1 L3MBTL3 LARP1 LARP6 LARP7
LAS1L LASP1 LBR LCOR LCP1 LCP2 LDB1 LEMD2 LEMD3 LEO1 LHFPL6 LIG1 LIG3 LIG4 LIMA1 LIX1L LMNA LMNB1 LMNB2 LMO7 LRBA LRCH2 LRCH3 LRMDA LRPAP1
LRPPRC LRRC47 LRRFIP2 LRWD1 LSG1 LSM14A LSR LUC7L2 LUZP1 LY75 LY75-CD302 LYL1 LYN LYSMD2 LYSMD4 MACF1 MACROH2A1 MAD1L1 MAGED2 MAK16 MAP1A MAP1B MAP1S MAP2 MAP2K1
MAP2K2 MAP3K2 MAP3K20 MAP3K21 MAP3K3 MAP3K4 MAP3K7 MAP4 MAP7D1 MAP7D3 MAP9 MAPRE1 MAPRE2 MAPT MARCKS MARCKSL1 MARK2 MARK3 MAST2 MATR3 MAVS MBD2 MBD3 MBNL1 MCM2
MCM3 MCM3AP MCM4 MCM6 MCM7 MCM9 MCMBP MCRS1 MDC1 MDN1 MECOM MECP2 MED1 MED12 MED12L MED15 MED24 MEF2A MEF2C MEF2D MEIS2 MEN1 MEPCE METAP2 METTL15
METTL15P1 METTL3 MFAP1 MFHAS1 MGA MIA3 MICAL2 MICAL3 MICALL2 MIDEAS MKI67 MNDA MOB1A MORC3 MPHOSPH10 MPHOSPH8 MPHOSPH9 MPP1 MPP7 MPRIP MPZL1 MRGBP MRPL16 MRPL45 MRPS31
MRS2 MSH6 MTA1 MTA2 MTDH MTFR1L MTMR6 MTOR MTRR MVB12A MVB12B MYB MYBBP1A MYBL2 MYCBP2 MYH10 MYH9 MYL12A MYL12B MYO18A MYO1E MYO1F MYO9B MYRF MYSM1
N4BP1 N4BP3 NAA10 NAA15 NAA30 NAA35 NACA NAF1 NAGK NAP1L1 NAP1L4 NASP NAV1 NBEAL2 NBN NCAN NCAPD3 NCAPH NCBP3 NCK1 NCKIPSD NCOA2 NCOA3 NCOA7 NCOR1
NCOR2 NDE1 NDRG1 NDRG2 NDRG3 NELFB NES NEXN NFATC2IP NFATC3 NFIC NFKBIE NFRKB NFXL1 NHERF1 NHSL1 NHSL2 NIBAN1 NIFK NIN NIPBL NKAP NKTR NLRP12 NMD3
NMT1 NOB1 NOC2L NOL8 NOL9 NOLC1 NONO NOP14 NOP2 NOP56 NPM1 NR2C1 NR2C2 NRBP1 NSD2 NSFL1C NSMCE1 NSMCE2 NSRP1 NSUN2 NT5C NUB1 NUCKS1 NUCLEOLIN NUDT12
NUF2 NUFIP2 NUMA1 NUMB NUP153 NUP188 NUP210 NUP50 NUP88 NUP93 NUP98 NUSAP1 NUTF2 NXF1 OBSCN OCIAD1 OCRL OFD1 OGA OGFR OGFRL1 OSBP OSBPL11 OSBPL1A OSBPL3
OSBPL8 OSBPL9 OTUD4 OTUD5 OTUD7B OXR1 OXSR1 PA2G4 PABIR1 PABIR2 PAF1 PAG1 PAGR1 PAICS PAK4 PALM2AKAP2 PANK2 PAPOLA PARD6B PARG PARP1 PARP6 PARVA PATL1 PAXBP1
PAXX PBDC1 PBRM1 PBXIP1 PCBP1 PCBP2 PCM1 PCNP PCNT PCOLCE PDAP1 PDCD4 PDE3B PDE4A PDE4D PDE4DIP PDE8A PDHA1 PDHX PDIA3 PDIA6 PDLIM4 PDPK1 PDPK2P PDS5A
PDS5B PDXDC1 PDXDC2P PDZD8 PELI2 PFAS PFKFB3 PFKL PGAM1 PGAM4 PGM2 PGM2L1 PHACTR2 PHAX PHC2 PHC3 PHF3 PHF8 PHIP PHKA1 PHKA2 PHRF1 PI4K2A PI4KB PIAS1
PIAS2 PIKFYVE PIMREG PIP4P1 PITPNM1 PJA2 PKM PKP2 PLA2G4A PLCD1 PLEC PLEKHA7 PLEKHF1 PLRG1 PML PNKP PNN POGZ POLM POLR1A POLR3A POLR3GL POM121 POM121B POM121C
PPA2 PPAN PPAN-P2RY11 PPFIA1 PPFIA3 PPHLN1 PPIE PPIG PPIL1 PPIL4 PPIP5K2 PPP1R12A PPP1R12C PPP1R2 PPP1R26 PPP1R2B PPP1R2P1 PPP1R35 PPP1R7 PPP1R9B PPP2R2B PPP2R5E PPP4R1 PPP4R2 PPP6R3
PRAM1 PRCC PRDM10 PRDM2 PRDX4 PRKAB1 PRKAB2 PRKAG2 PRKAR1A PRKAR2A PRKCB PRKCD PRKCE PRKCSH PRKRA PRMT6 PRORP PRP4K PRPSAP2 PRR12 PRRC2A PRRC2B PRRC2C PSD4 PSMA3
PSMB9 PSMD1 PSMD2 PSMD4 PSTPIP1 PTGES3 PTK2B PTMA PTPN1 PTPN12 PTPN13 PTPN7 PTPRC PTPRF PTRHD1 PTTG1 PTTG2 PTTG3P PUM1 PUM2 PURB PUS1 PUS7 PWWP2A PXN
PYCR1 PYHIN1 QRICH1 QSER1 R3HDM1 RAB11FIP1 RAB11FIP2 RAB11FIP5 RAB3IP RAB44 RAB7A RAB8A RABEP2 RABGEF1 RAD18 RAD21 RAD50 RAD51AP1 RAD54B RAD9A RADX RAF1 RAI1 RAI14 RALBP1
RALGAPA1 RALGAPB RANBP2 RANBP3 RAP1GAP RAPGEF6 RASAL3 RAVER1 RB1 RBBP5 RBBP6 RBBP7 RBBP8 RBL1 RBM10 RBM12 RBM14 RBM14-RBM4 RBM15B RBM17 RBM25 RBM26 RBM27 RBM33 RBM5
RBMX RBMX2 RBPJ RBSN RCC1 RCN1 RCOR1 RCOR3 RCSD1 REEP3 REPS1 RER1 RERE REST RETREG2 REV3L RFC1 RFFL RFX8 RHBDF2 RIC8A RIF1 RILPL2 RIMKLB RING1
RIOK1 RIOK2 RIOK3 RIPK3 RLBP1 RNASEH2B RNF115 RNF2 RNF20 RNF213 RNF8 RPA1 RPAP3 RPL24 RPL26 RPL26L1 RPLP0 RPLP0P6 RPLP2 RPRD2 RPS14 RPS23 RPS27 RPS3 RPS6KA1
RPS6KA4 RPTOR RRAGC RREB1 RRM2 RRN3 RRN3P2 RRP12 RRP1B RSF1 RSL1D1 RSRC2 RTF1 RTN4 RUNX3 SACK1B SACK1H SAFB SAFB2 SALL1 SAMD1 SAMD10 SAMHD1 SAP130 SAP30
SAP30BP SART3 SBNO1 SCAF1 SCAF11 SCAF4 SCAF8 SCARF2 SCFD1 SCML2 SCN11A SCRIB SCYL3 SDAD1 SDE2 SEC16A SEC22B SEC31A SEC62 SENP6 SERBP1 SESN2 SET SETD1A SETD1B
SETD2 SETMAR SETSIP SETX SF3A1 SF3B1 SF3B2 SFPQ SFSWAP SGK3 SGSH SGTA SGTB SH2B2 SH2D1A SH3BP1 SH3BP2 SH3BP5L SH3KBP1 SH3PXD2A SIAH3 SIK2 SIK3 SIN3A SIPA1L1
SIRT1 SKA3 SKAP2 SKI SLAIN2 SLC12A6 SLC1A2 SLC1A3 SLC25A32 SLC25A46 SLC26A2 SLC29A1 SLC35A5 SLC35H1 SLC39A3 SLC4A1AP SLC4A7 SLC9A1 SLIRP SLK SLTM SMARCA2 SMARCA4 SMARCA5 SMARCAD1
SMARCE1 SMC3 SMC4 SMCR8 SMG9 SNAPIN SNIP1 SNN SNRNP200 SNRNP70 SNTB1 SNUPN SNW1 SNX12 SNX17 SON SOS1 SP110 SP3 SPACDR SPECC1 SPECC1L SPEN SPINDOC SPTAN1
SPTBN1 SPTBN4 SPTLC3 SQSTM1 SRGAP1 SRPRB SRRM1 SRRM2 SRRT SRSF11 SRSF4 SRSF6 SSB SSBP3 SSH2 SSRP1 ST13 ST13P4 ST13P5 ST6GALNAC3 STAG1 STAG2 STARD3NL STEAP3 STIM1
STK10 STK11 STK11IP STK25 STK26 STK4 STMN1 STOML2 STRIP1 STRN STRN4 STT3B STX16 SUB1 SUCLG1 SUPT20H SUPT5H SUV39H1 SUV39H2 SUZ12 SYDE1 SYNE2 SYNRG SZRD1 TAB2
TACC1 TACC2 TAF12 TAF2 TAF3 TAF6L TAGLN2 TANC2 TAOK3 TAPBP TASOR TASOR2 TATDN2 TBC1D1 TBC1D10B TBC1D15 TBC1D2B TBC1D4 TBC1D5 TBCB TCEA1 TCOF1 TERF2 TERF2IP TFAP4
TFEB TFG TFIP11 TFPT THOC2 THOC5 THRAP3 THUMPD1 TICRR TIMM50 TIPIN TIPRL TJAP1 TJP2 TLE3 TLE4 TLE5 TLN1 TMC8 TMEM131 TMEM87A TMOD3 TMPO TMX4 TNIK
TNRC18 TNRC6B TOM1L2 TOMM22 TOP2A TOP2B TOR1AIP1 TP53BP1 TP53BP2 TPD52L2 TPR TPX2 TRA2A TRA2B TRAFD1 TRAPPC10 TRAPPC12 TRAPPC9 TRERF1 TRIM24 TRIM25 TRIM28 TRIP10 TRIP11 TRIP12
TRMT10A TRMT10C TRMT1L TRPA1 TSSC4 TTC1 TTC33 TTC7A TTK TTN TUBA1A TUBB2A TUBB2B TUBB3 TUBB4B TXLNA TYRO3 U2SURP UBA6 UBAP2L UBE2J1 UBE2M UBE2O UBL7 UBN1
UBR4 UBR5 UBR7 UBXN4 UCHL3 UCK1 UFD1 UHRF1 UIMC1 UNC45A UNCX UNG USO1 USP10 USP14 USP15 USP19 USP20 USP24 USP34 USP37 USP39 USP47 USP8 UTRN
VAMP4 VASP VCL VCPIP1 VDAC1 VDAC2 VGLL4 VIM VIRMA VPS13C VPS13D VPS4B VPS50 VRK1 VRK3 WAPL WASHC2A WASHC2C WBP11 WDHD1 WDR20 WDR27 WDR43 WDR44 WDR70
WDR75 WDR87 WDTC1 WIPF1 WIZ WNK1 WRAP53 XPO1 XRCC5 XRCC6 XRN2 YBX1 YEATS2 YRDC YTHDF1 YTHDF2 ZBTB21 ZBTB4 ZC3H11A ZC3H11B ZC3H13 ZC3H15 ZC3H18 ZC3H4 ZC3HAV1
ZC3HC1 ZEB1 ZEB2 ZMYM4 ZMYND8 ZNF148 ZNF24 ZNF267 ZNF318 ZNF326 ZNF609 ZNF687 ZNF703 ZRANB2 ZYX

Study: PMC5485630
